calmodulin-activated dual specificity 3',5'-cyclic-GMP, 3',5'-cyclic-AMP phosphodiesterase activity
Drosophila melanogaster, Gene Ontology annotations

Catalysis of the reactions: 3',5'-cyclic AMP + H2O = AMP + H+ and 3',5'-cyclic GMP + H2O = GMP + H+; this activity is activated by binding to calcium-bound calmodulin.

Identifier: GO:0004117
Parent terms: is a 3',5'-cyclic-AMP phosphodiesterase activity; is a 3',5'-cyclic-GMP phosphodiesterase activity
Aspect: molecular function
Evidence codes: IBA biological aspect of ancestor

Genes annotated directly (1):
- Pde1c (Phosphodiesterase 1c): enables, IBA
